# TG(20:3n6/20:2n6/20:4(8Z,11Z,14Z,17Z))

Organism: Homo sapiens
Source: Harmonizome dataset HMDB Metabolites of Enzymes
Set type: metabolite
Association: protein-metabolite associations by manual literature curation
Measurement: association by literature curation

Genes (34):
LPL CPT1A PNLIPRP2 CD36 MTTP APOB CPT1B MOGAT1 APOC3 APOA1 DGAT2 CETP CEL PNLIPRP1 CES1 PNLIP MOGAT2 CPT2 PNPLA4 SLC27A1 DGAT1 APOE LIPF MGLL APOA4
MOGAT3 PLB1 LIPA LIPC PNPLA3 APOA5 P4HB LIPE LIPG

Link: http://www.hmdb.ca/metabolites/HMDB53864
